Organism: Danio rerio
Source: FishEnrichr library GO Molecular Function 2018
Set type: genes annotated to a Gene Ontology molecular function

Genes (19):
cdc73 ctr9 elof1 elp4 gtf2e1 maf1a maf1b paf1 pcf11 recql5 rrn3 rtraf smyd2a smyd2b spty2d1 supt4h1 uvssa waca znf326

Gene list: RNA polymerase core enzyme binding (GO:0043175)
